# sodium ion import (GO:0097369)

Organism: Caenorhabditis elegans
Source: WormEnrichr library GO Biological Process 2018
Set type: genes annotated to a Gene Ontology biological process

Genes (9):
nhx-1 nhx-2 nhx-3 nhx-4 nhx-5 nhx-6 nhx-8 nhx-9 pbo-4
